Organism: Homo sapiens
Source: Harmonizome dataset HMDB Metabolites of Enzymes
Set type: metabolite
Association: protein-metabolite associations by manual literature curation
Measurement: association by literature curation

Genes (34):
- DGAT2 (diacylglycerol O-acyltransferase 2)
- LIPG (lipase G, endothelial type)
- PNLIPRP2 (pancreatic lipase related protein 2 (gene/pseudogene))
- APOC3 (apolipoprotein C3)
- LPL (lipoprotein lipase)
- DGAT1 (diacylglycerol O-acyltransferase 1)
- PNLIP (pancreatic lipase)
- CETP (cholesteryl ester transfer protein)
- P4HB (prolyl 4-hydroxylase subunit beta)
- APOB (apolipoprotein B)
- PNLIPRP1 (pancreatic lipase related protein 1)
- CPT1A (carnitine palmitoyltransferase 1A)
- MOGAT1 (monoacylglycerol O-acyltransferase 1)
- PNPLA3 (patatin like domain 3, 1-acylglycerol-3-phosphate O-acyltransferase)
- APOA5 (apolipoprotein A5)
- CEL (carboxyl ester lipase)
- LIPE (lipase E, hormone sensitive type)
- PNPLA4 (patatin like domain 4, phospholipase and triacylglycerol lipase)
- APOE (apolipoprotein E)
- MOGAT3 (monoacylglycerol O-acyltransferase 3)
- MOGAT2 (monoacylglycerol O-acyltransferase 2)
- CPT1B (carnitine palmitoyltransferase 1B)
- APOA1 (apolipoprotein A1)
- LIPF (lipase F, gastric type)
- CES1 (carboxylesterase 1)
- SLC27A1 (solute carrier family 27 member 1)
- PLB1 (phospholipase B1)
- LIPC (lipase C, hepatic type)
- CD36 (CD36 molecule (CD36 blood group))
- LIPA (lipase A, lysosomal acid type)
- CPT2 (carnitine palmitoyltransferase 2)
- MGLL (monoglyceride lipase)
- APOA4 (apolipoprotein A4)
- MTTP (microsomal triglyceride transfer protein)

Set: TG(14:0/18:1(9Z)/20:2n6)
Link: http://www.hmdb.ca/metabolites/HMDB42378
